Organism: Bos taurus
Source: Gene Ontology annotations
Aspect: biological process
Evidence codes: IEA electronic annotation

Genes annotated directly (1):
- SLC7A3 (solute carrier family 7 member 3): involved in, IEA

GO term: L-ornithine import across plasma membrane
The directed movement of L-ornithine from outside of a cell, across the plasma membrane and into the cytosol.
Identifier: GO:0097640
Synonyms: L-ornithine import into cell
Parent terms: is a amino acid import across plasma membrane; is a L-ornithine transmembrane transport
